Organism: Homo sapiens
Source: ChEA3 tissue library, endocrine glands
Content: genes co-expressed with the factor in samples of this tissue

Co-expressed genes (300):
MYO5C, SH3BGRL2, MAGI1, PATJ, PTPN21, NEBL, ARHGEF5, MYO5B, CMTM4, DOCK1, CDH1, USP54, CUBN, SORT1, TMTC2, PLEKHG3, AFDN, RALGPS1, NR3C2, GTF2I, OCLN, RALGAPA2, CTNND1, BCL2, EPB41L5,
LRP2, TRAK1, AFF1, SLC20A2, TSHR, PTPN13, DTNB, ATP8A1, LRIG3, UTRN, CELSR2, SPTLC3, ARAP2, ATP9A, PLEKHH1, FHDC1, ARHGEF34P, NTRK2, FGFR2, ARHGAP31, WDR72, PBX1, MTR, CHD6, SATB1,
SYNE2, WWOX, BCR, LNX1, LTBP2, AFAP1L2, DOCK3, ARID1B, CABIN1, PRSS45P, HYDIN, TRMT9B, RBL2, TRIB1, OR2A13P, FAM184A, KANK1, CDC50B, ESRP2, LIPG, PARP8, RORC, SMARCA2, SLIT3, NT5C2,
VPS13D, PRDM11, GOLGB1, LRP8, ERBB2, RP4-631H13.6, SPTAN1, SASH1, MAP3K1, CCDC187, SPECC1L, SACK1F, LRIG1, FYCO1, SNX1, IFT140, LRRC1, PPFIBP2, TG, NPNT, AC124312.1, SLC4A4, ACADL, SPG11, BLTP1,
RNF144B, ITGA9, MYH14, CCDC85A, ZFP62, HEG1, ENPP7P10, SVIL, ZFYVE9, PKP4, PIK3CB, IGSF9B, PCM1, COL4A3, CLN5, KIAA1671, POLI, DCAF8, TNRC18, THADA, ARHGEF12, PFKFB2, PTPRM, SETX, HOMER1,
CDON, ATP13A4, PLA2R1, NMNAT1P1, ADD3, RRBP1, ASAH1, HMGN2P28, SLC12A8, CUX1, CLUHP3, CTAGE4, AKAP13, ZMYND11, ITPR1, ATP8B1, TJP3, ESRP1, MARF1, IRS4, STOX2, NUMA1, MED28P3, CDS1, ZNF532,
NIPAL3, CRYBG3, RP11-403I13.10, CPLANE1, FARP1, RBMS2, PLPP3, YLPM1, SCUBE3, CROT, FBXO25, ZNF33B, HECTD4, PAX8, CCDC149, TRIM2, BMPR1A, CFLAR, TOP2B, FSCN2, RP11-114N19.5, C2CD5, SETBP1, ELMO1, LRBA,
RP11-73M18.11, DLG3, GTF2IRD2B, OR2A7, AKAP1, F11R, SORL1, KIAA1217, DNAH7, RFTN1, OR2A3P, ESYT3, ERBB4, GLUL, KRTAP5-11, PDE8B, JADE1, NFIA, PPP1R21, ANXA9, GLG1, XPC, IYD, HOOK1, KAT6B,
FBXO34, DNAH6, DMXL1, ST3GAL1, NCOR1, CCSER1, SAMD12, RYR2, AC026348.1, SNED1, HIRA, MAGI3, FOXE1, IRF6, GOLGA8N, CTAGE8, AOPEP, CTD-2553L13.7, TDRD5, RP11-317B17.4, RNF38, FLNB, TMT1A, CTD-2182N23.1, EIF4E3,
ITSN2, FOCAD, CREB3L2, AHCYL2, ABTB3, ABCA3, RAPGEF2, ADGRA3, FZD1, CGNL1, RP11-528A10.2, BMP8B, MYO9A, SSR1P1, NAV2, TRANK1, MBOAT1, DDX17, PARD3B, EPCAM, SPEN, DSP, SLC44A1, IFT172, ANOS1,
DOP1A, MPP7, TMEM125, KDM4B, CNTN4, RP11-220I1.4, FAM13A, RPS6KA2, BMP7, ZNF676, VSIG10, MAOA, ZNF804B, OLFML2A, ZNF471, LONP2, GLIS3, RPS26P21, TJP2, LRP1B, SCAF11, WDR86, TAF1, AC104058.1, PLXNB1,
ZNF204P, RP11-320P11.1, DENND11, SMAD6, UBXN10, STRBP, CLIP4, KDM4C, PRKCQ, PLXNA2, LIMK2, RAPH1, SLC1A1, ZNF727, RANBP2, RP13-726E6.2, ZDHHC2, AC009237.11, ARSD, FAN1, RP11-677M14.6, ZNF859P, SNRK, BOC, HSD17B4

Transcription factor: GRHL2 (grainyhead like transcription factor 2)
